positive regulation of single strand break repair
Macaca mulatta, Gene Ontology annotations

Any process that activates or increases the frequency, rate or extent of single strand break repair.

Identifier: GO:1903518
Synonyms: up regulation of single strand break repair; up-regulation of single strand break repair; upregulation of single strand break repair
Parent terms: is a positive regulation of DNA repair; is a regulation of single strand break repair
Regulates: positively regulates single strand break repair
Aspect: biological process
Evidence codes: IEA electronic annotation

Genes annotated directly (1):
- WHR1 (winged helix repair factor 1): involved in, IEA
